Transcription factor: ZNF227 (zinc finger protein 227)
Species: Homo sapiens
Database: ChEA3 tissue library, other lower GI
Content: genes co-expressed with the factor in samples of this tissue

Co-expressed genes (300):
TENT2, SMAD4, UBE3A, ZNF644, ZNF12, SNX13, HCFC2, MIB1, MED13, SP3, ZNF45, BRWD3, SMARCAD1, NCBP1, ZC3H11A, MATR3, PDS5A, PTAR1, ZMYM2, FBXO3, NHLRC2, MAP3K7, LATS1, SOS1, ZBTB11,
ZFP62, XPO4, ZNF17, LTN1, MINDY3, ATF2, BRAF, GPBP1, MARCHF7, VPS54, ZNF627, HACE1, CEP120, ZNF148, SLC35A5, LRP6, TMEM106B, CHD1, CLOCK, PTBP2, RASA1, CAPN7, HECTD2, PCNX4, AQR,
ZNF441, ZNF112, LIN54, MAPK8, GTF2H1, PPIP5K2, SAMTOR, ZZZ3, ZNF484, SKIC3, STAG1, ZNF638, ZBTB44, SMAD5, ACAP2, ZSCAN26, EPC2, HNRNPLL, NUP54, MON2, TRIM33, RC3H1, MED23, NEDD1, RNF138,
UBA6, ZNF510, KLHL9, PIK3CA, SF3B1, MRPS30, ZNF518B, TRIM23, RBM26, MKLN1, FRS2, STAG2, ZNF780B, DZIP3, NUP58, RBM12, SP4, DMTF1, ZBTB41, ASF1A, FBXL4, NUDT13, RBM27, BTBD1, DIS3,
ZNF354C, CPSF6, UBE4A, MEX3C, SCFD1, TASOR, TOPBP1, RCBTB2, MAP4K3, RLIM, LEMD3, SNX14, CAND1, PLEKHA8, MAP2K4, HECTD1, HAUS6, PPM1A, TPP2, PJA2, KATNAL1, TOP2B, TMEM168, PLRG1, LNPEP,
RHOT1, TRAPPC11, CASD1, ZNF594, KLHL7, MANEA, SMARCA5, DCLRE1A, GPR180, BTBD10, ZMYM1, YTHDC2, RB1CC1, FBXO30, SENP6, ATF7IP, INTS6L, GNPDA2, PYGO1, TBL1XR1, ZNF207, ZFP28, RANBP2, BRWD1, FHIP2A,
ZFR, RICTOR, G2E3, KANSL1L, UBR1, PTPN4, PPP6R3, USP33, AKAP11, RNF139, SMCHD1, ARL5A, ZFYVE9, RLF, CRYZP1, LRRC40, FBXL3, DYRK1A, ARHGAP12, WDR36, RSPRY1, INPP5F, XPO1, ALG10B, ZFP1,
TRAPPC8, ZNF75D, ZYG11B, MBTD1, ZBTB33, DICER1, CSDE1, ZFX, POT1, RMP64, STRN, TADA1, ATAD1, RYK, ZDHHC17, UBR3, USP37, RC3H2, ATE1, BCLAF1, TNKS2, CUL3, CRBN, TAS2R14, CHML,
MFN1, ZNF776, RP11-536C10.3, PRKD3, SCYL2, ZNF24, DHX15, AFF4, ATP7A, MAP3K2, SPAG9, SMC6, LAMTOR3, TNPO1, TRAPPC13, SEC24B, WDR48, ZNF41, CEP85L, DNAJB14, G3BP1, EFCAB7, RCOR3, OSBPL8, TMEM184C,
DCUN1D1, GABPA, ZNF254, ZNF678, MAP4K5, SPAST, MFAP3, UBTD2, SLC71A1, RCHY1, RNF38, OSBPL9, PIGN, NMD3, PRMT3, IPO11, MSL2, ZNF420, PRKCI, RAP2A, PHC3, ZNF33A, ARL5B, SUV39H2, TOGARAM1,
ZNF84, CDH12P2, IMPACT, RPRD1A, KLHL11, FBXO38, SIRT1, ARMC1, ANKRD13C, SLC30A9, BIRC2, CLK4, ELMOD2, PPM1D, TAF5, OPA1, ABCA11P, RAB3GAP2, TMED8, PIK3C3, FUBP1, ZBTB1, DOP1A, ZNF655, ARID2,
RABEP1, USP45, DCP2, FAN1, ZNF235, POLR2M, PAXBP1, AGPS, OR11A1, ZNF181, DDX17, ZNF654, NUFIP2, RIF1, TNKS, PIK3C2A, TAS2R20, PKN2, CHIC1, WDR26, NUP133, ZNF709, FBXO11, ZDHHC21, PDE7A
